GO term: regulation of ERK5 cascade
Species: Mus musculus
Database: Gene Ontology annotations
Description: Any process that modulates the frequency, rate or extent of signal transduction mediated by the ERK5 cascade.
Identifier: GO:0070376
Synonyms: regulation of BMK cascade; regulation of BMK signaling pathway; regulation of BMK signalling pathway; regulation of BMK1 cascade; regulation of ERK5 signaling pathway; regulation of MAPK7 cascade
Parent terms: is a regulation of MAPK cascade
Regulates: regulates ERK5 cascade
Child terms with annotated genes: negative regulation of ERK5 cascade (1); positive regulation of ERK5 cascade (2)
Aspect: biological process
Evidence codes: IDA direct assay; IMP mutant phenotype

Genes annotated directly (2):
- Rac1 (Rac family small GTPase 1): acts upstream of or within, IDA (occurs in fibroblast of cardiac tissue) PMID:26975711
- Rap1gds1 (RAP1, GTP-GDP dissociation stimulator 1): acts upstream of or within, IMP (occurs in fibroblast of cardiac tissue) PMID:26975711

Further genes annotated to more specific terms (3):
- Alkal2 (ALK and LTK ligand 2)
- Alkal1 (ALK and LTK ligand 1)
- Mapk7 (mitogen-activated protein kinase 7)
